dyslexia
Homo sapiens, Harmonizome dataset GWASdb SNP-Phenotype Associations

Link: http://jjwanglab.org/gwasdb/gwasdb2/gwasdb2/go_trait/HP:0010522
Set type: phenotype
Association: gene-phenotype associations by manual GWAS curation
Measurement: genetic association by data aggregation from genome-wide association and other genetic association studies

Genes (112):
- MYO18B (myosin XVIIIB)
- PCSK6 (proprotein convertase subtilisin/kexin type 6)
- NDST4 (N-deacetylase and N-sulfotransferase 4)
- COL4A2 (collagen type IV alpha 2 chain)
- DAZAP1 (DAZ associated protein 1)
- ZFYVE28 (zinc finger FYVE-type containing 28)
- SLC9C2 (solute carrier family 9 member C2 (putative))
- CUBN (cubilin)
- GPC3 (glypican 3)
- CDK1 (cyclin dependent kinase 1)
- PRKCH (protein kinase C eta)
- FBXL18 (F-box and leucine rich repeat protein 18)
- MNS1 (meiosis specific nuclear structural 1)
- CIDEC (cell death inducing DFFA like effector c)
- NOS1AP (nitric oxide synthase 1 adaptor protein)
- OPA3 (outer mitochondrial membrane lipid metabolism regulator OPA3)
- NALF1 (NALCN channel auxiliary factor 1)
- NLRP3 (NLR family pyrin domain containing 3)
- PAMR1 (peptidase domain containing associated with muscle regeneration 1)
- VGLL4 (vestigial like family member 4)
- ATXN10 (ataxin 10)
- TEX9 (testis expressed 9)
- OBP2A (odorant binding protein 2A)
- STAP1 (signal transducing adaptor family member 1)
- SLC39A8 (solute carrier family 39 member 8)
- ADAMTSL1 (ADAMTS like 1)
- CERK (ceramide kinase)
- WASHC5 (WASH complex subunit 5)
- ADAMTS5 (ADAM metallopeptidase with thrombospondin type 1 motif 5)
- OXR1 (oxidation resistance 1)
- CCDC102B (coiled-coil domain containing 102B)
- ELP4 (elongator acetyltransferase complex subunit 4)
- HYCC1 (hyccin PI4KA lipid kinase complex subunit 1)
- RCAN3 (regulator of calcineurin 3)
- GABPB1 (GA binding protein transcription factor subunit beta 1)
- PIAS4 (protein inhibitor of activated STAT 4)
- NT5C3A (5'-nucleotidase, cytosolic IIIA)
- PTPRM (protein tyrosine phosphatase receptor type M)
- TKT (transketolase)
- CRBN (cereblon)
- PREP (prolyl endopeptidase)
- HNF1A (HNF1 homeobox A)
- SPATA13 (spermatogenesis associated 13)
- COX7B2 (cytochrome c oxidase subunit 7B2)
- HHLA2 (HHLA2 member of B7 family)
- NUAK1 (NUAK family kinase 1)
- LRBA (LPS responsive beige-like anchor protein)
- PLEKHA1 (pleckstrin homology domain containing A1)
- ZNF385B (zinc finger protein 385B)
- CLSTN2 (calsyntenin 2)
- ZNF385D (zinc finger protein 385D)
- DPYSL3 (dihydropyrimidinase like 3)
- TAFA1 (TAFA chemokine like family member 1)
- TP63 (tumor protein p63)
- GRK5 (G protein-coupled receptor kinase 5)
- KCNT2 (potassium sodium-activated channel subfamily T member 2)
- CYRIB (CYFIP related Rac1 interactor B)
- E2F8 (E2F transcription factor 8)
- TACR1 (tachykinin receptor 1)
- ZNF512 (zinc finger protein 512)
- MEGF6 (multiple EGF like domains 6)
- FHOD3 (formin homology 2 domain containing 3)
- RAB11FIP4 (RAB11 family interacting protein 4)
- SGCZ (sarcoglycan zeta)
- CNTNAP2 (contactin associated protein 2)
- THSD4 (thrombospondin type 1 domain containing 4)
- RPA1 (replication protein A1)
- ADGB (androglobin)
- TMEM87B (transmembrane protein 87B)
- FOXP1 (forkhead box P1)
- GRID2 (glutamate ionotropic receptor delta type subunit 2)
- MAGI1 (membrane associated guanylate kinase, WW and PDZ domain containing 1)
- PRKCB (protein kinase C beta)
- CACNA2D1 (calcium voltage-gated channel auxiliary subunit alpha2delta 1)
- CCDC82 (coiled-coil domain containing 82)
- CNTN5 (contactin 5)
- SHISA9 (shisa family member 9)
- UGT2B4 (UDP glucuronosyltransferase family 2 member B4)
- FILIP1 (filamin A interacting protein 1)
- TRPA1 (transient receptor potential cation channel subfamily A member 1)
- ARHGEF16 (Rho guanine nucleotide exchange factor 16)
- CENPC (centromere protein C)
- LILRP2 (leukocyte immunoglobulin-like receptor pseudogene 2)
- GJA1 (gap junction protein alpha 1)
- GTPBP10 (GTP binding protein 10)
- LTBP1 (latent transforming growth factor beta binding protein 1)
- HCRTR1 (hypocretin receptor 1)
- MMP7 (matrix metallopeptidase 7)
- CERS6 (ceramide synthase 6)
- SAMD3 (sterile alpha motif domain containing 3)
- WWOX (WW domain containing oxidoreductase)
- CACNA1D (calcium voltage-gated channel subunit alpha1 D)
- CSE1L (chromosome segregation 1 like)
- DCDC2 (doublecortin domain containing 2)
- CHN2 (chimerin 2)
- MGMT (O-6-methylguanine-DNA methyltransferase)
- DRC8 (dynein regulatory complex subunit 8)
- PTPN22 (protein tyrosine phosphatase non-receptor type 22)
- RYR3 (ryanodine receptor 3)
- GRIK1 (glutamate ionotropic receptor kainate type subunit 1)
- SEMA6D (semaphorin 6D)
- MICAL2 (microtubule associated monooxygenase, calponin and LIM domain containing 2)
- ANXA10 (annexin A10)
- PKHD1 (PKHD1 ciliary IPT domain containing fibrocystin/polyductin)
- IMMP2L (inner mitochondrial membrane peptidase subunit 2)
- ZFP28 (ZFP28 zinc finger protein)
- SLC30A8 (solute carrier family 30 member 8)
- DPYD (dihydropyrimidine dehydrogenase)
- RNF182 (ring finger protein 182)
- LDLRAD4 (low density lipoprotein receptor class A domain containing 4)
- DNAH5 (dynein axonemal heavy chain 5)
- DGKH (diacylglycerol kinase eta)
